# Atrial myxoma familial

Organism: Homo sapiens
Source: Enrichr library Rare Diseases AutoRIF ARCHS4 Predictions
Set type: genes associated with a disease
Resource: https://amp.pharm.mssm.edu/geneshot/

Genes (200):
ABCC1, ABHD17A, AKT1, AKT1S1, ANAPC2, ANKRD52, ANXA11, ANXA6, AP1B1, AP3D1, AP5Z1, APH1A, ARHGAP31, ARHGEF11, ARHGEF2, ATP2A2, ATXN2L, ATXN7L3, BAG6, BAX, BLTP2, BTBD2, CALR, CAPN15, CAPNS1,
CAPZB, CARM1, CCAR2, CCDC71, CD81, CDC37, CENPB, CHMP4B, CHPF2, CIC, CLASRP, CLCN7, CLPTM1, CLUH, CMTR1, CNOT3, CSK, CSNK1G2, CTDSP1, CYBA, DAPK3, DCAF15, DDX54, DGKZ, DHX37,
DLST, DNM2, DOT1L, DPP7, EHD1, EIF4G1, ELF4, EML3, ERF, FBRS, FLII, FLNA, FURIN, GAK, GANAB, GNAI2, GNB2, GRAMD1A, GRINA, GRK2, GRN, HDAC7, HNRNPL, HNRNPUL1, HNRNPUL2,
INF2, INO80E, INPPL1, INTS1, ISY1-RAB43, KDM5C, KHSRP, KIF1C, KLF16, LAMP1, LMF2, LRP1, LRP10, MAN2B1, MAPKAP1, MAPKAPK2, METRNL, MGAT1, MINK1, MLLT6, MMP14, MOGS, MPRIP, MTA2, MXD4,
MYH9, MYO18A, MYO1C, MYO9B, NACC1, NCOR2, NDST1, NELFB, NFKB2, NIBAN2, NOP9, NUCB1, OGDH, OGFR, PACS1, PALM2AKAP2, PHRF1, PIEZO1, PIM3, PIP5K1C, PKD1P1, PKN1, PLEKHM2, PLXND1, PML,
PNPLA6, POLG, PPP1R12C, PPP1R18, PPP1R9B, PPP6R1, PPP6R2, PRKACA, PRPF19, PRRC2A, RAB35, RAB5C, RAPGEF1, RAVER1, REXO1, RFTN1, RNH1, RPS6KA4, RPTOR, SART1, SBF1, SBNO2, SCAF1, SDF4, SEC61A1,
SENP3, SEPTIN9, SF1, SF3A2, SH3PXD2A, SIPA1, SLC12A4, SLC38A10, SLC4A2, SMG5, SNRNP70, SRCAP, STAT6, STRN4, SUN2, SUPT6H, SYMPK, SZRD1, TAOK2, TBC1D2B, TFE3, TGFB1, TICAM1, TIMP2, TLE5,
TLN1, TMEM127, TMEM259, TNIP1, TPCN1, TRIM25, TRIP10, TYK2, U2AF2, UBE2Z, UBTF, UNC93B1, UPF1, USF2, VAC14, WDR1, WDR81, WDTC1, XAB2, ZC3H7B, ZDHHC5, ZMIZ2, ZNF598, ZNF865, ZYX
